Aase Smith Syndrome 2
Homo sapiens, Harmonizome dataset DisGeNET Gene-Disease Associations

Link: https://www.disgenet.org/browser/0/1/0/C2931850
Set type: disease
Association: gene-disease associations curated from genetic association studies
Measurement: genetic association by data aggregation from genome-wide association and other genetic association studies

Genes (16):
- ADA2 (adenosine deaminase 2)
- DIPK1A (divergent protein kinase domain 1A)
- GATA1 (GATA binding protein 1)
- RPL15 (ribosomal protein L15)
- RPL18 (ribosomal protein L18)
- RPL26 (ribosomal protein L26)
- RPL27 (ribosomal protein L27)
- RPL35 (ribosomal protein L35)
- RPL5 (ribosomal protein L5)
- RPS10 (ribosomal protein S10)
- RPS15A (ribosomal protein S15a)
- RPS24 (ribosomal protein S24)
- RPS27 (ribosomal protein S27)
- RPS28 (ribosomal protein S28)
- RPS29 (ribosomal protein S29)
- TSR2 (TSR2 ribosome maturation factor)
